Organism: Rattus norvegicus
Source: Alliance of Genome Resources disease annotations
Evidence codes: IEA electronic annotation

Associated genes (1):
- Glmn (glomulin, FKBP associated protein): implicated via orthology, IEA based on GLMN (Hsa)

Disease: glomus tumor
A hemangiopericytic tumor that is a mesenchymal neoplasm composed of cells that closely resemble the modified smooth muscle cells of the normal glomus body.
Identifier: DOID:2431
Synonyms: Glomangioma; Glomangiomas; glomus neoplasm; Glomus Tumors; glomus tumour
Parent terms: is a hemangiopericytic tumor; is a Vascular Tissue Neoplasms
Child terms with annotated genes: glomangioma (1)
